GO term: cellular response to pH
Species: Saccharomyces cerevisiae S288C
Database: Gene Ontology annotations
Description: Any process that results in a change in state or activity of a cell (in terms of movement, secretion, enzyme production, gene expression, etc.) as a result of a pH stimulus. pH is a measure of the acidity or basicity of an aqueous solution.
Identifier: GO:0071467
Parent terms: is a response to pH; is a cellular response to abiotic stimulus
Child terms with annotated genes: cellular response to acidic pH (8); cellular response to alkaline pH (8)
Aspect: biological process
Evidence codes: IBA biological aspect of ancestor; IEA electronic annotation

Genes annotated directly (4):
- CRZ1 (DNA-binding transcription factor CRZ1): involved in, IEA
- RIM21 (Rim21p): involved in, IBA
- DFG16 (Dfg16p): involved in, IBA
- SSK1 (mitogen-activated protein kinase kinase kinase SSK1): involved in, IEA

Further genes annotated to more specific terms (11):
- MSN4 (stress-responsive transcriptional activator MSN4)
- VPH1 (H(+)-transporting V0 sector ATPase subunit a)
- FRT1 (Frt1p)
- RIM101 (alkaline-responsive transcriptional regulator RIM101)
- WAR1 (War1p)
- FRT2 (Frt2p)
- YCR102C (uncharacterized protein)
- MSN2 (stress-responsive transcriptional activator MSN2)
- PEA2 (Pea2p)
- SPA2 (Spa2p)
- HAA1 (Haa1p)
